chrX 126199347 126200263
Sus scrofa, miEAA, miRBase Cluster precursor

microRNAs (6):
ssc-mir-106a, ssc-mir-18b, ssc-mir-19b-2, ssc-mir-20b-1, ssc-mir-363-1, ssc-mir-92a-2
